Organism: Homo sapiens
Source: Enrichr library Rummagene kinases
Set type: gene sets mined from supplementary tables of open-access papers
Resource: https://rummagene.com/

Genes (671):
AACS, AARS1, ABAT, ACAA2, ACACB, ACAD8, ACAD9, ACADL, ACADM, ACADS, ACADSB, ACADVL, ACAT1, ACAT2, ACLY, ACO1, ACO2, ACOX1, ACSL1, ACSL3, ACSS1, ACSS2, ACTB, ACTG1, ACTN1,
ACTN4, ACVR1B, ACYP1, ACYP2, ADAM17, ADCY3, ADCY9, ADH1A, ADH1B, ADH1C, ADH5, ADHFE1, ADIPOQ, ADORA2A, ADRB3, ADSL, ADSS2, AFDN, AGPAT2, AGPAT3, AGTR1, AHCY, AK1, AKT2, ALDH2,
ALDH3A2, ALDH3B2, ALDH4A1, ALDH5A1, ALDH6A1, ALDH7A1, ALDOA, ALDOC, AOC3, AOX1, APLNR, ARF1, ARF3, ARF4, ARF5, ARF6, ARPC5, ASL, ASNS, ASPA, ASRGL1, ASS1, ATP5F1A, ATP5F1B, ATP5F1C,
ATP5F1D, ATP5F1E, ATP5F1EP2, ATP5MC1, ATP5MC2, ATP5MC3, ATP5ME, ATP5MF, ATP5MG, ATP5MGL, ATP5PB, ATP5PD, ATP5PF, ATP5PO, ATP6AP1, ATP6V0A1, ATP6V0A2, ATP6V0B, ATP6V0C, ATP6V0D1, ATP6V0D2, ATP6V1A, ATP6V1B2, ATP6V1C1, ATP6V1D,
ATP6V1E1, ATP6V1F, ATP6V1G1, ATP6V1G2, ATP6V1H, AUH, B4GALT2, BCAT2, BCKDHA, BCKDHB, BCL10, BDH1, BIRC3, BIRC8, BLNK, BMPR1A, BRAF, BUD23, C1QA, C1QB, C1QC, C1R, C1S, C2, C3,
CAD, CALR, CANX, CAPN2, CAT, CAV1, CAV2, CBR1, CBS, CCDC6, CCKBR, CCL11, CCL13, CCL19, CCL24, CCL5, CCL8, CCND1, CCND3, CCR2, CD14, CD36, CD47, CD55, CD99,
CDC42, CDH5, CFB, CHUK, CLDN15, CLDN5, CLYBL, COL1A1, COL1A2, COL3A1, COL4A1, COL4A2, COL4A6, COL5A1, COL5A2, COL5A3, COL6A1, COL6A2, COX15, COX17, COX4I1, COX5A, COX5B, COX6A1, COX6A2,
COX6B1, COX6C, COX7A2, COX7A2P2, COX7B, COX7C, COX8A, COX8C, COXFA4, CPT2, CRAT, CREB1, CREBBP, CS, CSF1, CSF1R, CSF2RA, CTH, CTNNA1, CTSB, CTSS, CXCL1, CXCL12, CXCL2, CXCL3,
CXCL9, CYBB, CYC1, CYP27A1, CYP2E1, DAG1, DARS2, DBI, DBT, DDHD1, DDIT4, DGAT1, DGAT2, DGKD, DHRS4, DHRS4L1, DHRS4L2, DLAT, DLD, DLST, ECHS1, ECI1, ECI2, EDNRB, EGFR,
EHHADH, EIF4EBP1, ENO1, ENO2, EPHX2, EPOR, ERO1A, F11R, F13A1, F3, FABP4, FAU, FLT1, FN1, FNDC1, FOS, FYN, GAA, GABBR1, GAD2, GALE, GALK1, GALK2, GALM, GALR3,
GALT, GCDH, GGT1, GGT2P, GGT3P, GGT7, GGTLC1, GGTLC2, GGTLC3, GHR, GLB1, GLO1, GLUD1, GLUD2, GNAI1, GNAI2, GOT1, GOT2, GPAM, GPAT4, GPR50, GPT, GPT2, GPX3, GPX4,
GRHPR, GSTA1, GSTA2, GSTA3, GSTA5, GSTK1, GSTM1, GSTM2, GSTM5, GSTT1, GSTZ1, GTF2B, GTF2E2, GTF2F1, GTF2F2, GTF2H3, GTF2IRD1, HACL2, HADH, HADHA, HAGH, HARS2, HEMK1, HIBADH, HIBCH,
HK1, HK2, HMGCL, HNMT, HSD17B4, HSD3B7, HSP90AA1, HSP90AA4P, HSPA5, HSPG2, HTR1D, HTR5A, ICAM1, IDH3A, IDH3B, IDH3G, IFI30, IFNAR2, IGF1, IKBKB, IL10RB, IL15RA, IL18, IL1R1, IL2RG,
IL4R, IL5, IL6ST, ILK, INHBB, INMT, INPP5D, ITGA1, ITGB1, ITGB5, IVD, JAK1, JAK2, JAK3, JAM2, JAM3, JUN, KDR, KRAS, LAMA2, LAMA4, LAMB2, LAMC1, LAP3, LCMT2,
LDHA, LDHB, LEP, LGMN, LTBR, LTC4S, MAOB, MAP2K1, MAP2K4, MAPK1, MAPK12, MAPK3, MAPK8, MAPK9, MAS1, MAT2B, MC5R, MCCC1, MCCC2, MCEE, MDH1, MDH2, METTL6, MGLL, MGST1,
MGST2, MGST3, MLYCD, MMP2, MMP9, MMUT, MRPS7, MSN, MTMR1, MTOR, MYL9, NARS1, NCK2, NDUFA1, NDUFA10, NDUFA11, NDUFA12, NDUFA13, NDUFA2, NDUFA3, NDUFA5, NDUFA6, NDUFA7, NDUFA8, NDUFA9,
NDUFAB1, NDUFB10, NDUFB11, NDUFB2, NDUFB3, NDUFB4, NDUFB5, NDUFB6, NDUFB7, NDUFB8, NDUFB9, NDUFC1, NDUFS1, NDUFS2, NDUFS3, NDUFS4, NDUFS5, NDUFS6, NDUFS7, NDUFS8, NDUFV1, NDUFV2, NFKB1, NFKBIA, NFX1,
NFYA, NOS1, NR1H3, NR3C1, NRAS, NSD1, NUCLEOLIN, OAT, OGDH, OPLAH, OSMR, OXCT1, P2RX1, P4HA1, PAPSS1, PAPSS2, PCCA, PCCB, PCK1, PDGFRB, PDHA1, PDHB, PDIA3, PDIA4, PF4,
PF4V1, PFKFB1, PFKFB3, PFKL, PFKM, PFKP, PGM2, PHPT1, PIK3CA, PIK3CB, PIK3CD, PIK3R1, PIK3R2, PKM, PLA2G12A, PLA2G6, PLAT, PLCG1, PLCG2, PMM1, PNPLA3, PPA1, PPA2, PPARG, PPME1,
PPP3CA, PRDX6, PRMT2, PRMT3, PRMT5, PRMT7, PRPS1, PSMA1, PSMA2, PSMA3, PSMA4, PSMA5, PSMA6, PSMA7, PSMB1, PSMB2, PSMB3, PSMB4, PSMB5, PSMB6, PSMB7, PSMC2, PSMC3, PSMD1, PSMD12,
PSMD13, PSMD2, PSMD6, PTEN, PTGER1, PTGER3, PTGER4, PTGES, PTGES2, PTGS1, PTK2, PTK2B, PTPN11, PTPN6, PXN, PYCR3, RAC1, RAC2, RAP1B, RAP1BL, RAPGEF1, RAPGEF3, RARS1, RDH11, RDH14,
RFX5, RHOA, ROCK1, ROCK2, RPL10A, RPL11, RPL12, RPL13, RPL13A, RPL14, RPL18, RPL18A, RPL19, RPL21, RPL22L1, RPL23A, RPL26, RPL26L1, RPL27A, RPL28, RPL3, RPL31, RPL32, RPL35A, RPL36A,
RPL36AL, RPL37, RPL37A, RPL37AP8, RPL39, RPL6, RPL7, RPL8, RPS10, RPS11, RPS15A, RPS16, RPS18, RPS2, RPS20, RPS21, RPS23, RPS24, RPS25, RPS26, RPS26P11, RPS27, RPS28, RPS3, RPS3A,
RPS5, RPS6KB1, RPS7, RPS8, RPS9, RPSA, RPSA2, RXRA, RXRG, S1PR2, S1PR3, SCD, SCP2, SDC2, SDC3, SDHA, SDHB, SDHC, SDHD, SEC61A1, SEC61A2, SEC61B, SEC61G, SEPHS1, SEPHS2,
SERPINE1, SERPING1, SETD7, SIPA1, SLC27A1, SLC27A4, SOCS3, SOCS4, SORBS1, SPRY1, SPRY2, STAT3, STAT5A, STAT5B, STAT6, STK11, SUCLG1, SUCLG2, SYK, TAF12, TAF13, TAF2, TAF9, TAP1, TBPL1,
TCIRG1, TFG, TFPI, TGFB3, THBD, THBS3, THRA, THY1, TLN1, TLR4, TMLHE, TNFRSF1A, TNXA, TNXB, TP53, TPI1, TPM3, TSC2, TSHR, TSPO, TUBB, TUBB3, TUBB4B, TUBB6, TYK2,
UGP2, ULK2, UQCR11, UQCRB, UQCRC1, UQCRC2, UQCRFS1, UQCRFS1P1, UQCRH, UQCRHL, UQCRQ, VASP, VEGFB, VEGFD, VIM, VTN, VWF, WARS1, XIAP, YWHAZ, ZYX

Gene set: PMC3022651-1752-0509-4-175-S2.XLS-GSEA Yes mice-GSEA On Kegg With FDR 0 05 Core Enrichment Gene Regarding To Nnat YES1
Study: PMC3022651
